Phenotype: increased size of the barbel
Species: Xenopus laevis
Database: Xenbase phenotype annotations
Description: An increase in the size of the barbel.
Identifier: XPO:0103372
Synonyms: enlarged barbel

Genes whose perturbation gives this phenotype (2):
- nog4.S (noggin 4 S homeolog): mRNA injection PMID:26973133
- nog4.L (noggin 4 L homeolog): mRNA injection PMID:26973133
